Regulon: AT2G03500 binding targets (part 2 of 2)
Species: Arabidopsis thaliana
Database: Plant Cistrome DAP-seq (O'Malley et al. 2016)
Family: G2like
Product: Homeodomain-like superfamily protein
GEO sample: GSM1925308
Assay: DAP-seq on native, methylated leaf genomic DNA
Peaks: 12731
Target rule: peak summit from 1,000 bp upstream to 200 bp downstream of the gene start

Genes with a peak near their start, continued:
AT2G20070, AT5G14970, AT3G57060, AT5G08220, PRXQ, TBL23, AT1G73600, APM1, AT2G29150, CYS1, HIPP22, AT2G03505, AT2G41360, AT1G70944, AT1G75460, ATML1, AT5G44470, STL2P, AT3G44820, AT2G23171, AT2G32970, RL2, AT1G32020, AT3G22421, AT1G15240,
IQD1, TBL42, AT3G55485, PHYB, AT3G16840, AT2G01023, AT5G13410, AT1G26140, DCL3, UMAMIT38, AT2G30540, AT2G19080, AGT2, UMAMIT33, FRI, AT1G29240, AT2G20330, AT2G36500, ATHB13, AVP1, AT1G58235, MYB9, AT1G72890, XCP1, AT5G48440,
TAG1, ALY3, SPP, ATM1, CSLC12, AGL103, AT2G30990, AT4G37190, AT2G42835, AT1G19376, AT5G37460, AT4G35870, AT4G34588, NRT1.6, AT5G13030, AT4G14385, AT5G19250, VAP27-1, AT1G76840, AT3G08680, TMT3, AT5G49200, AT3G20240, AT3G01030, AT3G12590,
MES16, AT5G24070, SEC5A, GRF11, SBI1, AT5G65610, AT1G75360, AT1G17860, PAP8, SULTR1;3, AT1G24320, YSL8, AT4G10070, AT2G28140, AT1G22600, RAN-1, AT4G03965, AT4G33770, ORP4C, AT4G12065, LACS9, AT1G12490, GC1, AT5G44730, STH,
AT3G15070, IGPD, AT2G43780, CCB4, MGD1, ECR1, AT3G22970, AT5G23840, HTA7, AT5G67390, AT5G07572, AT5G13760, AT3G26880, CPSF160, AT1G11490, AT5G01090, AT2G03955, AT3G14710, RRC1, AT1G54950, ECH2, AT5G42060, AT4G33100, UK/UPRT1, AT5G63070,
AT4G10280, AFP1, MYB87, AT3G06019, AT5G48835, KOM, AT3G01570, SNZ, UCNL, AT1G09260, AT1G66070, AT3G50910, AT1G34640, AT1G76550, AT1G67020, FAD6, SQS1, AT2G11891, ATSPO11-1, FLP1, AT3G50800, AT1G64470, AT5G22890, CYCD6;1, AT5G28300,
SNF7.1, AT1G61770, AAT, AT1G47330, AT5G46610, HOL2, AT1G71530, AT3G27550, KU70, AT2G42550, AT1G80870, AT1G72110, AT4G30490, MOD1, AT5G43450, DRP5A, AT5G52450, AT5G20190, AT2G27590, AT2G32050, CHL-CPN10, AT5G15320, CAN, AT1G10588, EIF3C,
SKP2B, AT2G29870, AT5G18250, AHP1, LOG7, AT1G05510, AT1G56680, AT5G18320, AT5G44973, AT4G18950, AT2G25950, AT5G60964, AT5G14850, AT2G17150, CRTISO, AT1G53030, AT5G56975, AT1G20490, AT1G74330, AT3G47830, E1 ALPHA, AT5G62576, AT1G79190, AT3G09975, AT1G47780,
AT2G22960, AT1G66235, AT5G63340, AT2G17170, MIR172d, WRKY53, ATMRK1, AT3G56930, UVI4, AT5G44960, AT1G27752, AT4G32265, AT4G23000, AT5G05365, AT5G06265, AT3G02620, MIR399a, AT2G26865, AT5G11600, MAP70-3, AT1G51055, AT4G10200, AT1G36095, AT1G06830, AT1G79260,
AT3G05540, AT2G33006, AT5G63120, AT3G09570, RPL27AB, AT5G40810, AT1G10640, PAE2, CRF8, AT2G17660, AT3G58060, DEG15, FHL, CRY1, AT2G05600, ENODL9, AT1G06900, AT3G03570, DGD2, GSTZ1, AT1G78995, AT1G57906, AT4G11750, AT4G37225, AT2G28920,
AT1G32810, EDA30, AT5G67630, RDH2, AT1G73580, UGT78D2, AT1G33910, AT1G21010, AT5G39240, AT4G26620, AT3G15710, AT3G22350, HEMA1, CYP82F1, NRAMP2, XRI1, AT4G08360, LIS, AT5G05370, RTFL12, RLF, AT1G14070, AT1G29530, GATA20, AT1G54320,
AT5G61680, AT3G28620, FVE, AT5G17460, NIT1, AT2G14660, RABA2c, LOH2, SPHK1, MIR395e, AT5G23460, AT2G35070, CYCA1;1, AT3G27880, AT4G29950, AT3G49540, SBTI1.1, PLA2-GAMMA, AT4G30500, AT1G05410, AT4G03115, LUL3, AT4G14290, AT5G54700, AT1G34520,
AT5G43175, GSTZ2, PUB23, AT1G24267, NET3C, AT3G26630, AT3G17900, AT5G65495, AT2G46670, AT5G09570, AT5G64572, TPX2, AT3G44570, AT1G70600, AT2G18910, AT2G03180, AT3G17410, AT4G26180, MYB12, AT1G12810, AT5G46680, SEC, PDLP2, CHX4, AT4G16355,
BPM5, AT5G55980, AT4G15740, AT5G38820, AT5G40470, AT2G38500, ABCC3, AT4G25920, AT5G41614, ACD1-LIKE, AT1G08165, AT1G09640, CHR17, AT2G42885, AT3G23350, AT1G72550, AT1G11480, AT1G03020, AT1G33780, AT2G19420, ATSK12, AT3G02650, AT5G06350, AT1G64370, AT4G35880,
AT2G19260, CB5-E, AT1G74140, AT5G10710, AT1G49460, AT3G12130, AT3G13120, AT4G24760, PDIL1-2, PHYC, AT1G50000, AT1G62420, AT3G04760, NF-YA6, AT5G05795, AT5G38030, AT4G14272, AT3G53470, RBP45A, AT4G11670, BOP2, SAUR28, AT2G31210, EIF4B1, UKL2,
AT4G34780, AT1G23810, PMI1, AT2G26940, AT5G52882, XID, TET5, IKU1, ATTRX4, AT4G35589, IPS1, AT5G51950, AT5G58880, AT4G37250, AT4G33830, SCL33, MIR846, NTL, AT5G23640, IAA29, AT5G35604, AT4G20095, AT1G54530, AT3G63320, PRA1.G1,
FBA5, CLE13, AT2G32470, AT1G34041, AT5G38396, CIPK19, AT4G00520, PUB39, LBD5, AT3G16800, SKL2, AT5G39030, AT5G35698, NF-YB11, AT2G15110, RBL10, ET2, AT2G42390, TBP1, RBL1, AT1G11500, AT3G25850, AT1G57670, AT4G14368, AT2G45023,
TBL35, AT2G31945, AT3G25240, AT4G16650, AT1G14549, YLMG2, AT5G21125, AT2G15360, AT4G00420, ECT6, AT4G19410, GBF6, AT1G53820, AT1G09245, AT5G54095, AT4G37608, AT1G67350, AT1G59833, INT1, AT2G02590, AT3G51140, FUS5, PHT1;4, AT4G02200, AT3G03290,
SNRK2.3, AT1G06610, AT4G29970, XTH11, AT5G36228, NFXL1, AT3G59590, AT1G14930, AT5G42053, AT3G13600, AT5G24340, UGT84A3, MIR399b, ECT5, AT3G23550, RTFL4, EGY1, AT5G01650, MOS2, AT4G26280, PGK, RING1A, AT1G67460, AT5G21910, AT5G41430,
AT1G57700, AT5G13610, GAUT12, AT2G43140, AT1G11710, LHT1, AT3G29830, AT4G16807, AT2G30530, AT2G24390, AT3G09850, CEN2, AT2G38365, AT1G34070, AT2G20463, AT3G07840, AT3G23870, KCS17, EML3, BTI1, EMB2804, PGM2, SDR4, AT2G35310, LEJ1,
AT4G33540, AT1G66110, AT5G12890, PRA1.F4, AT4G17483, AT5G26610, HAK5, AT1G45248, AT2G01800, AT5G58990, STV1, AT4G19800, PAH1, FDM1, NEDD1, AT3G54160, GPT2, AT5G55520, AT3G58520, ZIP8, AT3G18210, AT5G24593, CXE13, PFD1, GATA14,
FMO GS-OX5, PRPL11, MIR826a, AT4G32340, AT1G72645, ATXR6, ML5, sks14, SAG18, AT3G51636, AT5G15948, AT1G15150, AT5G47435, AT4G31355, AT5G11410, UPL6, AT1G30550, AT4G10400, AT1G17790, PFA-DSP4, AT1G05520, AT4G24780, NOXY2, AT5G07170, AT2G41770,
AT5G27530, AT2G36690, AT3G30456, AT1G55160, AT1G68730, AT5G43830, LCR56, PAT2, AT1G65483, AT1G62975, AT2G01610, AT5G02990, BZO2H1, AT3G63510, AT2G11271, KEA2, AT3G13223, BCAT7, KCS11, BCAT-2, CERK1, AT3G58900, AT3G47120, AT3G07820, AT4G03220,
AT5G06560, AT1G01305, scpl23, AT5G64690, GAMMA-VPE, AT3G14981, AT3G21295, AT1G28060, MIR156e, NCED9, ACHT2, AT3G05430, AT2G45610, AT3G16510, AT3G14205, SR45a, PIRL6, ETC1, AT2G44820, ARAB-1, AT2G19050, AT1G70870, AT4G23620, MIR835, AT5G02021,
NUC-L2, AT1G12460, PAP17, AT2G35290, AT4G20310, LZF1, AT1G01400, AT1G23650, GGT1, CO, FUR1, AT2G43300, RS40, AT3G61340, AT3G18570, AT2G40520, PRA1.A3, AT3G28250, AT5G59600, AT3G50590, TGG3, AT3G07090, AT5G52160, SUFE2, SCL14,
PFD3, SNRK2.2, AT1G75210, AT1G65720, AT4G33370, EGL3, AT1G49470, MYB97, AT2G05812, MAP65-8, OPT2, AT4G21216, AT1G34200, NAC077, PAP24, AT1G23770, AT2G43371, AT5G09940, AT1G30070, AT5G50136, AT3G49520, AT5G52580, PBP1, RLP16, AT5G65480,
AT3G24820, AT4G09950, AT1G12470, AT1G50100, AT2G20562, AT4G27640, SC35, AT5G47900, AT3G03320, AT3G12345, AT5G39470, AT3G23175, KUP5, AT5G28320, AT3G20530, AT5G45640, AT3G24830, AT3G49980, TPP, AT4G09360, BGLU1, NF-YA5, AT5G37960, RKD5, AT3G13898,
AT1G76020, AT5G56260, AT4G29680, AT3G10200, AT2G23060, AT2G40240, AT3G60075, MIR780, AT2G22590, PIP1;5, RLP55, AT1G21380, PCME, AT5G10460, AT1G42190, ADH1, AT3G11230, VTC4, AT5G60080, AT1G28180, TT7, GA2OX4, AT1G73110, PR5K, AT5G37920,
AT5G66940, AT5G39430, LecRK-I.9, AT5G45020, AT1G52330, AT1G03070, RBCS3B, AT3G02220, AT1G10340, PP2A-1, AT1G32763, AT2G47010, AT5G61620, AT5G64710, AT3G12502, AT1G54010, PSAD-2, AT3G46070, AT5G55890, AT1G30300, AT2G17680, SUVH2, AT1G55220, AT4G00990, PPa4,
AOX1D, USP, PDIL5-3, AT5G63690, AT2G24830, AT1G09170, AT4G20290, IMPA-2, AT4G18500, AT2G25300, MYB115, AT3G04855, AT5G64735, PCS2, PRA1.A2, AT4G20930, LAC7, AT5G46230, PDF2.5, BSH, AT5G20030, AT1G06240, CXIP4, AT1G77190, AT4G26980,
AT2G45750, RS31a, AT2G29020, AT5G55290, AT2G33180, AT3G44261, AT3G28870, AT5G64880, TTL, AT4G32700, AT3G60260, APT5, MENG, ERD9, AT5G45480, TED7, AT5G58820, AT2G03667, AT2G21920, AT3G10815, SKP2A, FRD3, AT4G29890, AT3G07710, TRM34,
GASA2, AT4G22610, PDF1A, AT2G39851, MIR156h, SYP41, AT5G13950, AT4G38060, AT2G25500, GPS1, TET13, AT5G56440, AT5G11425, EMB3131, AT4G15840, AT4G03040, AT1G68680, CMT2, AT2G36140, AT4G18870, AT1G26773, RKP, AT3G05425, XTH14, AT3G02645,
AT3G43910, AT2G17975, HCHIB, AT5G20790, AT5G20450, LCAT3, AT5G48270, CKL13, AT5G63040, AT3G27970, AT1G42480, AT4G15720, PAH2, AT5G14530, AT1G22850, MEE39, AT5G61540, AT3G61790, RAD23A, NOP10, AT1G53200, AT1G79130, AT1G27090, AT1G67600, AT1G21510,
THO1, AT2G33710, AT2G46787, HVA22F, AT5G19230, AT2G25770, AT4G03250, HTA10, AT2G47530, CYP714A1, AT1G55830, CRT1a, AT3G02640, AT3G62080, AT1G22860, DAR3, AT1G21835, AT1G12290, EMB2761, AT3G50373, EMB2107, SBE2.1, AT2G04305, AT5G54375, AT1G07750,
COBL11, NRT1.8, AT3G44830, CAD1, AT1G65230, AT5G36300, DL1B, MIR162a, AT2G02520, CLE1, MOS11, AT4G20150, AT4G33720, AT5G51110, AT1G05894, ACX3, FEZ, GATA19, AT2G14878, AT1G24360, AT5G02700, AT4G32240, AT3G44006, AT3G60790, AT3G52460,
AT5G66816, AT2G15560, AT5G19430, AT1G58025, AT4G33700, AT3G22250, MAC5A, AT1G56080, AT1G14060, AT4G35750, AT5G56710, AT1G01130, LOX3, AT5G07360, AT3G22968, MLO11, ATSERAT3;1, AT1G03320, AT5G03440, AT4G18375, SPX4, AT1G60070, ATSYTF, AT5G25300, AT1G75295,
AT1G22800, AT5G56368, AT4G32270, AT2G43600, AT4G01575, AT3G43623, AT1G60320, GLDP1, AT2G34380, AT3G18779, AT5G24810, CYP96A10, AT1G23660, AT1G71140, ELF4-L4, AT3G30730, LFR, AT3G21360, AT2G03770, AT5G01365, AT5G10880, RWA4, AT4G00525, AT1G15230, AT4G15820,
NAC004, AT3G45851, TH1, AT5G48550, AT2G36730, MGD2, SEX4, AT4G25160, AT5G11480, AT1G28770, SIP1;2, VPS26A, LHCB4.1, RAP2.2, AT4G05270, ARFB1B, AT1G56630, AT5G47430, AT1G51020, DAL1, AT5G37790, AT4G16045, AT1G20670, AT4G25870, EXPA8,
AT3G47070, SYTA, AT1G45160, AT2G21930, AT1G36622, GAUT13, AT1G56380, MAPKKK19, AT1G78020, AT4G33945, AT1G61415, AT5G42840, AT3G16712, AT5G15950, SCRL4, AT1G56418, NIMIN1, MSS1, PP2A-2, SBH1, AT5G47190, AT1G14710, AT2G37050, AT1G02300, AtATG18a,
AT2G01060, AT3G47200, AT1G79060, PR1, SNX2a, VAL3, LSU4, AT2G36261, PHF1, GDPD3, AT3G15536, RABG3A, AT4G38860, COL5, AT3G16530, APK4, AT1G74510, SUVH9, AT1G35780, AT1G20680, AT2G03490, AT1G10660, TDT, RHF2A, AT4G14490,
AT1G64840, AT1G03250, AT1G68300, AT5G49530, RTFL20, AT2G15830, AT4G23440, AT3G60540, AT2G18590, AT5G20170, AT5G22160, AT2G42150, HB22, CNBT1, HAT22, AT4G09190, AT4G33900, AT1G13755, MIR399f, CBF2, MIR169f, AT3G26612, AT3G46600, TPS04, RTM3,
AT5G25080, AT5G21130, AT5G48760, AT4G37170, AT5G11490, SUVH6, TPS4, PHT1;3, AT3G09360, MYR2, AT1G10780, MORF4, AT1G64235, PYL7, AT2G22030, AT5G35695, GT2, HD2B, AT3G50020, CPK14, AT1G14730, AT1G12570, NRAMP5, UGE2, NRT2.4,
SCPL12, IAA19, SPS2, AT1G10020, TOC64-V, AT4G11950, AT3G49060, AT5G54010, BCA6, UPL4, BFT, AT5G57510, AT5G12470, FKBP15-1, AT5G60430, SKS1, AT3G32180, TRB3, CYP72A9, TOC33, AT5G22860, BHLH100, AT4G10815, SPX1, AT3G10210,
DHS1, MAC5C, AT3G48060, HA5, AT5G64010, TBL18, AT3G03580, RTM1, OPR2, AT5G53140, AT1G75760, AT3G53440, rps15ae, DGK5, AT3G57970, AT1G32375, LSH10, AT5G35460, ARO2, TPR16, AT5G19060, FC1, PMEI5, AT5G14560, AT5G17780,
AT1G01540, AT4G12830, AT5G63520, AT5G40595, AT5G44065, NHD2, AT3G05500, AT1G12805, FRB1, AT4G26820, MIR319a, RAB8, UBQ7, AT1G68260, UGT75B2, AT5G42010, TRM24, EEL, AT2G33090, AT5G03330, TXR1, CLE27, AT1G67238, AAE15, AO1,
UBP8, RSH3, AT5G25930, AT1G44542, AT5G09443, AT3G50570, AUF2, AT1G71520, APR1, AT1G62863, AT3G51180, AT2G23790, RLK4, AT2G34280, EME1B, DER1, c-NAD-MDH1, SIS3, AT3G22910, AT4G24430, AT4G17720, AT3G45810, GALK, AT3G08870, GAD2,
AT1G21150, AT1G30920, AT3G45540, GFAT, AT5G57340, PIN1AT, AT3G58730, AT2G37880, LEA18, PSBP-2, AT1G30016, MSH5, UTR6, FUT6, PHO2, AT2G23390, AT2G33550, AT2G35738, AT5G27770, AT1G31300, ADC1, KUP3, CRF1, NDB4, UGT84A2,
AT3G51510, FANCM, AT2G34585, AT2G43930, SPX2, ZPR3, AT4G15690, PAC1, PEX3, AT1G09060, AT1G01073, J8, AT1G34042, AT5G50460, AT3G05080, AT5G46871, ADF3, AT3G19030, AT2G36970, AGD11, HDR, AT5G16740, AT4G03580, AT3G28850, AT1G59780,
FLA18, AT4G25620, AT1G70360, CRR7, AT1G66060, NF-YC9, AT1G51310, AT1G68570, FBD1, AT3G45660, AT3G25200, AT4G18815, MAPKKK17, AT3G28956, PTR1, AT2G41835, QUL1, AT3G44755, AT1G74800, AT3G53580, AT3G19630, AT1G34770, AT3G62650, ERF15, AT3G46850,
HIR2, AT1G20735, DWA2, AT3G20230, AT5G03445, AT2G43180, AT1G78990, AT3G28440, AT2G42770, TPS2, MT1B, SYP72, ftsh3, AT3G55700, XYL4, AT1G66800, ABCC14, AT5G02960, AT5G54920, MIR778, AT1G15385, PRXCB, AT2G20805, CLL2, VPS26B,
AT1G67950, AT2G41945, CDT1B, AT1G65486, CDC48, LHCA1, SYNC1, AT3G09930, AT3G03773, GIL1, CDS2, AT5G41850, AT2G41710, AT2G31560, AT3G62850, AT3G61410, EDF3, AT3G13224, NDPK1, AT4G14280, AT2G25355, CRT1b, GAPC2, UGP1, emb1187,
AT4G02210, AT3G61900, AT4G16530, AT5G46130, AT1G49220, bZIP75, SRG3, AT5G44283, AT5G33806, AT1G48780, AT3G13845, AT1G73380, TIN1, AT5G44320, AT2G04650, AT2G21440, AT2G18860, SOBIR1, AT1G24440, AT2G17030, AT4G23882, AT5G51470, AT5G61970, AT1G67910, AT3G11690,
AT3G60070, AT2G37840, AT5G11620, BOR1, RR24, AT1G12030, AT2G31345, ACHT3, RDR6, AT1G61990, FRL2, TAS3, AT2G23450, FKF1, SESA4, AT1G15120, AT4G12680, AT2G22942, AT5G40450, DIP2, DTX1, AT1G09160, AT5G06990, AT4G33660, NAP57,
AT5G15390, AT4G17790, SNOR77, AT1G57570, RACK1B_AT, AT1G32010, AT4G25410, AT1G57720, AT1G52630, BETA-VPE, AT4G37235, AT5G26250, ARP, AT3G14780, TAF4B, AHA10, AT3G02840, AT5G60680, AT3G14380, AT5G37670, AT1G70350, AT5G13140, AT4G08960, AT1G16760, AT3G14560,
MIR399c, TTA2, AT3G44690, RHS19, AT1G01890, AT3G22580, AT3G25950, AT1G20230, AT3G12860, AT3G21910, ADS1, AT2G22400, AT4G12090, ANNAT3, AT3G04525, ASPGB1, AT3G60080, AT2G29830, AT3G51980, AT1G55546, AT1G18773, CYP721A1, CLPB3, WRKY22, AT1G13880,
GDPD2, LBD24, CER7, AT4G13070, RHD4, AGL75, TPS12, AT5G44286, PRS2, CYP97A3, XTH20, AT3G03070, WRKY45, AT4G39955, UBP10, AT1G19460, AT3G61763, AT3G15420, AT1G28570, AT1G61410, AT4G17850, AT1G66900, AT5G01732, TRP1, AT5G19840,
AT5G55800, PTEN1, AT1G74929, AT2G02148, TPS10, AT4G14300, AT3G23470, AT3G30841, AT5G20180, AT2G44798, AT5G66562, AT1G69523, AT3G30230, AT5G60615, DYW1, AT1G76830, TOC34, AT5G02890, AT2G05760, AT5G62970, NUDT8, AT1G02290, NUDX23, AT2G37890, AT2G01260,
AT3G31430, AT3G46840, AT1G75770, HS1, AT3G48425, FUS9, CAF1, VSP2, AT3G32090, AT4G19160, AT4G29420, TBL21, AT4G33280, UDG4, ARF4, AT5G35640, RHA1B, GAT1_2.1, AT3G19085, BSMT1, VPS28-1, AT2G43860, AT5G59270, AT1G28240, LST8-2,
AT1G12830, ERF1, CYP51G1, AT3G45245, AT4G31520, AARE, AT2G07362, AT1G15405, GA20OX4, AT5G08300, AT1G06650, AT2G24580, AT1G55928, AT1G80130, EXO70H2, AT2G43450, AT4G05430, TRFL7, CYP79C1, MYB37, ERD5, AT4G14390, AT1G74250, RHM3, AT5G03250,
PAP12, AT3G21620, AT3G63220, CAX1, SPD1, AT4G13370, NIP3;1, AT5G58340, STZ, AFR, AT3G50140, AT4G08874, AT1G19373, AT1G30250, AT3G01572, AT5G66970, RAB1A, CBL1, iPGAM1, AT3G48710, AT3G15690, AT3G13910, AT5G62510, AT4G30660, CRK12,
EDA9, AT1G15450, SCRL3, SUV2, UBQ3, AT1G03440, AT1G80960, AT3G56160, AT5G09445, MYB41, AT5G47210, UGT76E12, AT5G64160, PHP, AT1G30880, AT3G57010, PAP25, FAP2, AT1G25460, OTP81, AT1G70505, MIR158a, AT4G14270, AT3G58860, AT5G54148,
AT5G65900, AT5G19095, AT5G54910, ATPMEPCRC, MTK, TCH3, VLN5, AT5G03060, FMN/FHY, PAB6, AT4G13110, AT3G57157, AT5G02180, COBL6, ECS1, ARO3, AT3G57830, OTP82, AT3G54802, AT5G03110, AT3G02430, AT1G48580, TGA1, AT1G72810, AT1G14640,
UMAMIT17, AT5G56325, PC-MYB1, PAP19, ROPGEF1, AT5G60700, AT5G02080, AT4G03380, AT1G62350, AT3G49790, AT3G18580, AT3G43432, AT1G73750, AT1G35320, AT4G31110, AT5G62570, AT5G61445, AT4G14500, RPS2, ACA.l, AT2G03010, AT3G12190, GCL2, AT4G38070, ATCHX7,
GA2OX7, GSTU22, AT2G33970, AT5G15940, AT5G44970, ERD15, AT2G22120, NIP6;1, BAM1, AT5G50140, RNS2, AT4G32950, AT3G12915, PMT2, SQD2, BUD2, AT3G54150, AT5G41265, PUM22, AT3G48400, AHP3, AT3G57780, AT4G37175, AT4G28815, MAP1C,
AT1G61240, AT1G74205, SPS1F, AT5G53360, AT3G49744, AT5G63130, FBA2, MIR157a, AT2G15340, AT5G51650, TRFL1, AT1G08530, AT2G43730, AT3G27230, AT5G59360, AT2G42650, MYB22, AT1G02030, AT4G35030, AT2G30460, OPT8, TPI, TAS1C, APRL7, BOU,
AT2G40390, REV, AT3G21755, BEH2, ENT7, RLK902, AT3G26730, AT1G75200, VIM5, AT1G60783, AT4G22120, AT5G26290, AT5G56790, AT5G44040, CIPK12, GATL3, AT1G16680, AT4G15053, AT1G63100, AT1G28780, AT2G24834, AT2G44320, AT1G33415, ARF23, AT4G36440,
ROL5, AT2G30670, AT1G23120, CBL2, AT1G65510, AT1G34480, CYP84A4, AT5G49840, AT1G30290, AT5G54790, TAF2, UXS5, AT5G14120, AT5G50990, AT3G60750, AT4G17612, AGL101, AT3G28190, NAC023, WOL, AT3G42150, AT2G17710, AT2G29770, AT2G43261, AT1G32360,
SUVH4, AT3G16432, AT5G02710, SHB1, PUT2, AT3G21390, VLN2, AT1G55750, AT3G19910, AT4G37230, AT3G18180, AT3G27860, AT4G33910, AT1G48650, HMT2, AT1G76630, PK1, YUC2, AT1G67890, AT4G03811, AT3G59300, AT4G01023, ILR1, STIPL1, AT5G41690,
AT3G09585, ZIM, CPK21, BLH4, BT3, AT1G78150, AT4G34950, RIN1, AT4G16695, NSH4, MAPKKK21, AT1G21738, SEC8, AT2G07310, AT3G28243, AT2G46490, PCL1, AT1G01770, MBD10, ABCG4, AT1G24300, AT3G49725, MCC1, AT3G43110, AT1G33710,
AT3G24210, AT2G24380, AT2G30720, AT3G63095, AT2G39610, AT4G36032, AT1G08310, AT2G20210, AT1G04300, AT3G56590, TOPP6, AT3G21770, AT4G24950, AT3G46140, AT3G16740, AT1G22010, PLDP2, AT2G16660, WRKY12, AT1G55630, AT3G43120, AT3G03020, AT5G42825, AT1G11810, AT1G78930,
PAO1, AT5G12010, AT5G13090, AT3G17540, IWS1, AT1G23050, THE1, SAMC2, STK, FAB1D, PDLP3, AT5G49210, LFY, AT4G22850, PQL3, ENP, AT3G06090, AT5G66330, SCRL23, BIP2, ML3, AT1G71410, AT3G06830, QUA3, AT1G53040,
AT4G19390, AT1G07485, RAB11c, AT5G52680, AT5G46770, AT3G24850, AT2G32500
